Transcription factor: SOX12 (SRY-box transcription factor 12)
Species: Homo sapiens
Database: ChEA3 tissue library, adipose
Content: genes co-expressed with the factor in samples of this tissue

Co-expressed genes (300):
PIK3R2, NRSN2, PLOD3, ZBTB12, MAGED1, MAGED4B, NAT14, FKBP10, SERPINH1, NT5DC2, HCN2, CANT1, P4HB, CHPF2, IGF2BP2, GPSM1, ENTREP3, MEX3A, LLGL1, CARM1, RAVER1, PCOLCE, PYCR1, NCDN, ZNF628,
SEC61A1, GRIN2D, TCF3, CCDC8, P3H1, CKAP4, EMILIN1, RTL8B, LOXL1, CPLANE2, MRC2, PLOD1, ANKRD34A, PRAF2, SLC35B2, PFN2, FZD2, ERCC2, MGAT4B, B3GNT9, B4GALNT4, MBOAT7, MAGED4, ITM2C, GANAB,
SPRN, P3H3, GALNT2, RP13-608F4.5, MEIS3, LRRC42, ARHGAP39, SPINDOC, SLC39A13, C17orf100, CBARP, VARS1, RAB34, TTYH3, BAX, IGF2BP1, KIF3C, ZNF408, DAP, POFUT2, IGF2BP3, PDLIM4, ACTN1, GPX8, CERCAM,
DDOST, ELK1, P3H4, CREB3L1, TSPAN5, AGRN, CNN2, SH3GL1, ZNF668, GOT2, TEKTIP1, FOXD1, FNDC10, PLIN3, PTK7, KCTD17, SHMT2, RELL2, ZNF579, IRAK1, PRMT6, ZFP69B, UBFD1, SLC35A2, TMEM240,
MARVELD1, SPATA2, TMED3, NSMF, TAF6, TRIM62, AC018755.16, POGLUT2, TM9SF1, THSD4, CHST10, RAI14, PDIA5, UBE2Z, ASIC1, COL1A2, ADAT3, PPP5C, TRAF7, COL1A1, COL5A1, TLCD3A, DKK3, MEN1, KLF16,
REXO4, SIGMAR1, SPATC1L, COL6A1, TMEM171, SYDE1, MYPOP, ADAMTS13, TRIM46, CNP, GARS1, PRKCSH, AP3D1, BMP1, NACC1, NIBAN2, KCTD5, FHL3, SEPTIN9, NCS1, FKRP, CLSTN1, NIPSNAP1, NAB2, BCAR1,
MAMSTR, TRAM2, CBX8, ZNF497, EVA1B, MINAR1, G6PD, ELOVL4, AP2A1, SSR4P1, ALG1L6P, TMEM198, DZIP1, CNTNAP1, RPS2, SPOCK1, SMPD1, SCAMP4, PDLIM7, ERBB2, BASP1, OSTC, STT3A, SDF4, SMARCA1,
DNAAF5, CALU, COLGALT1, CTB-50L17.10, ZNRF2P1, GNB3, ARMCX2, GPC1, FBXW9, PPP6R1, SLC6A9, CHPF, AJM1, TMEM263, CHST14, TPM2, SLC1A5, TWNK, CHID1, VASN, FBLIM1, NEK6, S100A3, CD276, TRPV4,
AJUBA, EFNA4, PLXNA1, GPX7, MYDGF, BRSK1, GPR156, TM9SF4, MTX1LP, DLL3, PAK4, WASF1, CLIP3, LRP10, HM13, HIF1A, RAB11FIP5, ARSJ, FSCN1, SERP2, AC112497.1, P4HA2, KLHL17, EVI5L, GOLM1,
COL3A1, ARL9, SEC24D, FAM53A, SLC4A2, SERINC2, LAPTM4B, PLXNB2, PHLDA2, PIP5K1C, PRKCA, TSSK5P, TRAF4, CCDC102A, ZYX, LMAN2, AHRR, GPRIN1, PHF23, NUDT11, SPEG, MAN1B1, DDAH1, ZNF425, HOMER3,
GJD3, TMEM115, TGFB1I1, NOMO1, MTSS2, COL6A2, ARHGEF18, SREBF2, CUL7, SHISA4, SORCS2, CAD, CCNE1, EVC, TSPAN17, SCRN1, KDELR2, COMT, SIRT6, KCNS1, NXN, F2R, DAPK3, RPL29P19, KHSRP,
HAGHL, CBX4, ARFGAP1, PDIA4, SCARF2, MAP2K2, VAV2, TENT5B, SH3PXD2A, TPBG, FN1, SIX2, CDR2L, TUSC3, TFG, APBA2, LRRC59, PSD, TPM4, LSM14B, MNMIP1, CCDC78, CDC42EP5, PSAT1, U2AF2
